Relations of Homo sapiens CCDC85B in MSigDB transcription factor motif sets, through Pathway Commons

CCDC85B has its expression controlled by ATP12A; ELF2; ELK1; ETS1; ETS2; ETV7; FOXI1; GABPA; GABPB1; GABPB2; GATA3; HNF1A; HNF4A; MYOD1; MYOG; REPIN1; SOX9; SP1; STAT1; TCF3; TEF; UBP1.